Organism: Homo sapiens
Source: miEAA, NPInter mature

microRNAs (11):
- hsa-miR-212-3p
- hsa-miR-15a-3p
- hsa-miR-15b-3p
- hsa-miR-424-3p
- hsa-miR-497-3p
- hsa-miR-195-3p
- hsa-miR-6838-5p
- hsa-miR-506-3p
- hsa-miR-132-3p
- hsa-miR-16-1-3p
- hsa-miR-346

microRNA set: KLF7
